Atg8-family ligase activity
Bos taurus, Gene Ontology annotations

Catalysis of the covalent attachment of the ubiquitin-like protein Atg8 family modifier to phosphatidylethanolamine or phosphatidylserine on a membrane.

Identifier: GO:0019776
Synonyms: APG8 ligase activity; Atg8-like ligase activity
Parent terms: is a ubiquitin-like protein ligase activity
Aspect: molecular function
Evidence codes: IBA biological aspect of ancestor; IEA electronic annotation; ISS sequence or structural similarity

Genes annotated directly (3):
- ATG12 (autophagy related 12): contributes to, IBA
- ATG3 (autophagy related 3): enables, ISS; IEA
- ATG5 (autophagy related 5): contributes to, IBA
